MP_ABNORMAL_PANCREATIC_BETA_CELL_DIFFERENTIATION
Mus musculus, MSigDB 2026.2.Mm, Mammalian Phenotype Ontology

atypical production of or inability to produce the cells that secrete insulin and are located towards the center of the islets of Langerhans in the pancreas, and/or accumulation of pancreatic beta cell precursors

Exact source: MP:0009175

Members (10):
- Aldh1b1 (aldehyde dehydrogenase 1 family, member B1)
- Cacna1d (calcium channel, voltage-dependent, L type, alpha 1D subunit)
- Gdf11 (growth differentiation factor 11)
- Ildr2 (immunoglobulin-like domain containing receptor 2)
- Manf (mesencephalic astrocyte-derived neurotrophic factor)
- Nkx2-2 (NK2 homeobox 2)
- Pcsk2 (proprotein convertase subtilisin/kexin type 2)
- Pdx1 (pancreatic and duodenal homeobox 1)
- Sel1l (sel-1 suppressor of lin-12-like (C. elegans))
- Tle3 (transducin-like enhancer of split 3)
